Gene set: GOBP_NEGATIVE_REGULATION_OF_CELLULAR_RESPONSE_TO_GROWTH_FACTOR_STIMULUS
Species: Homo sapiens
Database: MSigDB 2026.2.Hs, GO biological process
Description: negative regulation of cellular response to growth factor stimulus
Exact source: GO:0090288

Members (120):
ADAMTS12, AGT, AGTR2, ANGPT1, APLN, ATP2B4, BAMBI, CADM4, CASK, CAV1, CER1, CFLAR, CHRD, CHRDL1, CHRDL2, CREB3L1, CRIM1, CXCL13, DAB2IP, DAND5, DCN, DLX1, EMILIN1, EPN2, ERFE,
FBN1, FGF2, FSTL3, GDF3, GPC1, GPR155, GREM1, GREM2, HGS, HHEX, HIPK2, HRG, HTRA3, IL12A, IL12B, IL4, LEMD3, LRP2, MICOS10-NBL1, MIR1-1, MIR100, MIR106A, MIR125B1, MIR145, MIR149,
MIR15A, MIR16-1, MIR18A, MIR195, MIR199A1, MIR199B, MIR19A, MIR19B1, MIR200C, MIR204, MIR20A, MIR210, MIR214, MIR26A1, MIR29B1, MIR302B, MIR302C, MIR329-1, MIR342, MIR372, MIR376C, MIR424, MIR503, MIR573, MIR885,
MIR93, MIR98, MIRLET7B, MMRN2, MTMR4, NBL1, NEDD4, NOG, NOTCH1, NR2F2, PDCD6, PIK3CB, PPARG, PTPN1, RBPMS2, SEMA6A, SHISA2, SKI, SKIL, SKOR1, SKOR2, SLIT2, SMAD6, SMAD7, SMURF1,
SMURF2, SORL1, SOST, SOSTDC1, SPART, SPRY1, SPRY2, SPRY3, SPRY4, SULF1, SULF2, THBS1, TMEM53, TNFAIP6, TRIM33, UBE2D1, UBE2D3, VWC2, VWC2L, WNT1
